DisGeNET Gene-Disease Associations
Organism: Homo sapiens
Source: Harmonizome
Gene-disease associations sourced from curated repositories, GWAS catalogues, animal models and the scientific literature

ANGPTL3, APOB, DOCK7 (Hypobetalipoproteinemia, Familial, 2)
MTA1, SDHD, TP53 (Intestinal Carcinoid)
RAB18, RAB3GAP2, TBC1D20 (Warburg Micro Syndrome; An autosomal recessive disease characterized by severe intellectual disability, microcephaly, congenital cataract, microcornea, microphthalmia, agenesis or hypoplasia of the corpus callosum and hypogenitalism. (Human Disease Ontology, DOID_0060237))
KCNT1 (Occipital Lobe Epilepsy)
SLX1A, SLX1B, SLX4 (Fanconi Like Syndrome)
MMP2 (Distal Tapering Of Metatarsals)
DVL1, DVL3, ROR2, WNT5A (Bifid Distal Phalanx Of Toe)
MYH3, MYH8, PRRX1 (Congenital Retrognathism)
BTD, HLCS, MT-ATP6, PC (Holocarboxylase Synthetase Deficiency; A multiple carboxylase deficiency that involves a deficiency in holocarboxylase synthetase. (Human Disease Ontology, DOID_859))
BMP4, GLI2, MKKS, TBXT (Anorectal Atresia)
AMPD2, COL11A1, COL11A2, COL2A1, COL9A1, COL9A2 (Stickler Syndrome; OMIM mapping confirmed by DO. [SN]. (Human Disease Ontology, DOID_0080046))
BRAF (Glomus Tumor, Malignant)
IL10, IL1B, NFE2L2, SELENOP, TNF (Acute Alcoholism)
PCDH10 (Lateral Protrusion)
TPM3 (Ileocolic Intussusception)
GAL, GIP, IGF2BP2, LEP, MAOA (Fetal Malnutrition)
ADCYAP1, AGER, APOA2, GPR162, MOK, TTR (Age-Related Amyloidosis)
IL25, IL5, MYDGF (Cryptogenic Pulmonary Eosinophilia)
CSF2, IDUA, LAMC2, MVD, TGFBR2 (Intracranial Hypotension)
DGCR2, DGCR6, DGCR8, ESS2, TBX1 (Unilateral Primary Pulmonary Dysgenesis)
DIPK1A, PMM2, PTPN11, RPL5, TP63 (Congenital Absence Of Ovary)
BRAF, COX8A, F10, F2, F9 (Factor X Deficiency)
CAMTA1, FAM20B, HNRNPK, PAX6, PUF60 (Supernumerary Mesiodens Tooth)
CCNB1, CKAP4, RPE65, TP63, UVRAG (Keratin Pearl)
ABL1, BCR, JAK2, PAX5 (Childhood B Acute Lymphoblastic Leukemia With T(9;22)(Q34.1;Q11.2); Bcr-Abl1)
ABCB6, C4BPA, CARD14, PRDX2, PRNP (Paralysis Radial)
MTHFD1, MTHFR, VSX1 (Anterior Encephalocele)
AR, ARSA, CXCR3, SRF, TEK (Urethral Stricture)
TEN1, TENM1, TENM2 (Thymus Enlargement)
FLG, TNFSF10 (Subacute Dermatitis)
